establishment of melanosome localization
Homo sapiens, Gene Ontology annotations

The directed movement of a melanosome to a specific location.

Identifier: GO:0032401
Synonyms: establishment of melanosome localisation
Parent terms: is a establishment of pigment granule localization; part of melanosome localization
Child terms with annotated genes: melanosome transport (19)
Aspect: biological process
Evidence codes: IEA electronic annotation; ISS sequence or structural similarity

Genes annotated directly (2):
- SHROOM2 (shroom family member 2): involved in, ISS
- RAB17 (RAB17, member RAS oncogene family): involved in, ISS; IEA

Further genes annotated to more specific terms (18):
BLOC1S3, BBS4, MKKS, RAB11A, RAB27A, BBS2, MAP2K1, BLOC1S6, BBS5, BBS7, RAB1A, BLOC1S5, MLPH, RAB11B, MREG, GPR143, ARL6, MYO5A
